Organism: Homo sapiens
Source: Rat Genome Database disease ontology annotations
Evidence codes: EXP inferred from experiment; IAGP association of genotype and phenotype

Genes annotated directly (1):
- FAM20C (FAM20C golgi associated secretory pathway kinase): EXP from CTD; IAGP from ClinVar; IAGP from OMIM; 8 more

Disease: Raine Syndrome
Identifier: DOID:9000666
Synonyms: CSOCC; lethal osteosclerotic bone dysplasia; RNS; sclerosing osteomalacia with cerebral calcification
Parent terms: is a osteomalacia; is a microcephaly; is a calcinosis; is a osteosclerosis; is a cleft palate; is a Multiple Abnormalities; is a orbital disease
